# Activated regulatory T cell, Blood

Organism: Homo sapiens
Source: CellMarker 2.0
Tissue: Blood
Condition: normal

Marker genes (6):
- CCR4 (C-C motif chemokine receptor 4): experiment (PMID 30953609)
- CD45RO: experiment (PMID 30953609)
- IL2RA (interleukin 2 receptor subunit alpha): reported as CD25; experiment (PMID 30953609)
- CD3: experiment (PMID 30953609)
- CD4 (CD4 molecule): experiment (PMID 30953609)
- HLADR: experiment (PMID 30953609)

Papers: Partial remission and early stages of pediatric type 1 diabetes display immunoregulatory changes. A pilot study. Translational research : the journal of laboratory and clinical medicine 2019 (PMID 30953609)
